Organism: Mus musculus
Source: Rat Genome Database disease ontology annotations
Evidence codes: IAGP association of genotype and phenotype; ISO sequence orthology

Genes annotated directly (3):
- Il10 (interleukin 10): ISO PMID:17033197
- Tph1 (tryptophan hydroxylase 1): ISO PMID:15544576
- Gabrd (gamma-aminobutyric acid (GABA) A receptor, subunit delta): IAGP from MouseDO

Disease: postpartum depression
An endogenous depression that involves intense, sustained and sometimes disabling depression experienced by women after giving birth.
Identifier: DOID:9478
Synonyms: maternity blues; post natal depression; postnatal depression; post partum depression
Parent terms: is a melancholic depression; is a Puerperal Disorders
